Organism: Homo sapiens
Source: Gene Ontology annotations
Aspect: biological process
Evidence codes: IDA direct assay

Genes annotated directly (1):
- CREB3 (cAMP responsive element binding protein 3): involved in, IDA PMID:19779205

GO term: positive regulation of deacetylase activity
Any process that activates or increases the frequency, rate or extent of deacetylase activity, the catalysis of the hydrolysis of an acetyl group or groups from a substrate molecule.
Identifier: GO:0090045
Parent terms: is a positive regulation of catalytic activity; is a regulation of deacetylase activity
